RNA localization
Saccharomyces cerevisiae S288C, Gene Ontology annotations

A process in which RNA is transported to, or maintained in, a specific location.

Identifier: GO:0006403
Synonyms: establishment and maintenance of RNA localization; RNA localisation
Parent terms: is a macromolecule localization
Child terms with annotated genes: intracellular mRNA localization (20); snoRNA localization (1); establishment of RNA localization (84); maintenance of RNA location (4)
Aspect: biological process
Evidence codes: IMP mutant phenotype

Genes annotated directly (1):
- MTR10 (mRNA transport regulator MTR10): involved in, IMP PMID:12167699

Further genes annotated to more specific terms (104):
- ASM4 (FG-nucleoporin ASM4)
- BFR1 (Bfr1p)
- BUD13 (Bud13p)
- CBC2 (nuclear cap-binding protein subunit CBC2)
- CDC31 (centrin)
- CEX1 (COPI-interacting protein CEX1)
- COP1 (coatomer subunit alpha)
- CRM1 (exportin CRM1)
- CSE1 (importin-alpha export receptor)
- DBP5 (ATP-dependent RNA helicase DBP5)
- ENP1 (snoRNA-binding rRNA-processing protein ENP1)
- GBP2 (single-stranded telomeric DNA-binding/mRNA-binding protein)
- GFD1 (Gfd1p)
- GLE1 (nucleoporin GLE1)
- GLE2 (RNA export factor GLE2)
- GSP1 (Ran GTPase GSP1)
- GSP2 (Ran GTPase GSP2)
- HEK2 (Hek2p)
- HMT1 (protein-arginine omega-N methyltransferase HMT1)
- HPR1 (Hpr1p)
- HRB1 (mRNA-binding protein)
- IST3 (U2 snRNP complex subunit IST3)
- LOC1 (Loc1p)
- LOS1 (Ran GTPase-binding protein LOS1)
- MEX67 (Mex67p)
- MFT1 (Mft1p)
- MIP6 (Mip6p)
- MLP1 (Mlp1p)
- MLP2 (Mlp2p)
- MPT5 (Mpt5p)
- MRD1 (RNA-binding ribosome biosynthesis protein MRD1)
- MSN5 (karyopherin MSN5)
- MTR2 (Mtr2p)
- MYO4 (myosin 4)
- NAB2 (mRNA-binding protein NAB2)
- NAM7 (ATP-dependent RNA helicase NAM7)
- NIC96 (linker nucleoporin NIC96)
- NSP1 (FG-nucleoporin NSP1)
- NUP1 (FG-nucleoporin NUP1)
- NUP100 (FG-nucleoporin NUP100)
- NUP116 (FG-nucleoporin NUP116)
- NUP120 (Nup120p)
- NUP133 (Nup133p)
- NUP145 (nucleocytoplasmic transporter NUP145)
- NUP157 (Nup157p)
- NUP159 (FG-nucleoporin NUP159)
- NUP170 (Nup170p)
- NUP188 (Nup188p)
- NUP2 (nucleoporin NUP2)
- NUP42 (FG-nucleoporin NUP42)
- NUP49 (FG-nucleoporin NUP49)
- NUP60 (FG-nucleoporin NUP60)
- NUP82 (linker nucleoporin NUP82)
- NUP84 (Nup84p)
- NUP85 (Nup85p)
- PES4 (Pes4p)
- PML1 (Pml1p)
- PML39 (Pml39p)
- PSE1 (importin PSE1)
- PUF3 (mRNA-binding protein PUF3)
- RNA1 (GTPase-activating protein RNA1)
- ROK1 (RNA-dependent ATPase ROK1)
- RSP5 (NEDD4 family E3 ubiquitin-protein ligase)
- RUF20 (ncRNA)
- SAC3 (Sac3p)
- SEC26 (coatomer subunit beta)
- SEC27 (coatomer subunit beta')
- SEM1 (proteasome regulatory particle lid subunit SEM1)
- SGF73 (deubiquitination module subunit SGF73)
- SHE2 (She2p)
- SHE3 (She3p)
- SHE4 (She4p)
- SIS1 (type II HSP40 co-chaperone SIS1)
- SOL1 (Sol1p)
- SOL2 (Sol2p)
- SPN1 (transcription factor SPN1)
- SPT4 (transcription elongation factor SPT4)
- SPT5 (transcription elongation factor SPT5)
- SPT6 (chromatin-remodeling histone chaperone SPT6)
- SRM1 (Ran guanyl-nucleotide exchange factor)
- SSA2 (Hsp70 family chaperone SSA2)
- SSD1 (mRNA-binding translational repressor SSD1)
- SSL2 (TFIIH/NER complex ATPase/helicase subunit SSL2)
- STO1 (Sto1p)
- SUB2 (ATP-dependent RNA helicase SUB2)
- SUS1 (Sus1p)
- SXM1 (Sxm1p)
- TEF1 (translation elongation factor EF-1 alpha)
- TEF2 (translation elongation factor EF-1 alpha)
- TEX1 (Tex1p)
- THO1 (Tho1p)
- THO2 (Tho2p)
- THP1 (Thp1p)
- THP2 (Thp2p)
- TOM20 (TOM complex receptor protein TOM20)
- UBP15 (ubiquitin-specific protease UBP15)
- UTP22 (rRNA-processing protein UTP22)
- UTP8 (Utp8p)
- UTP9 (Utp9p)
- YDJ1 (type I HSP40 co-chaperone YDJ1)
- YRA1 (RNA-binding protein YRA1)
- YRA2 (Yra2p)
- YRB1 (Ran GTPase-binding protein YRB1)
- ZDS1 (Zds1p)
